Organism: Homo sapiens
Source: Enrichr library Rare Diseases GeneRIF Gene Lists
Set type: genes associated with a disease
Resource: https://www.ncbi.nlm.nih.gov/gene/about-generif

Genes (98):
- ACE (angiotensin I converting enzyme)
- ACE2 (angiotensin converting enzyme 2)
- ACKR5 (atypical chemokine receptor 5)
- ADD1 (adducin 1)
- ADIPOQ (adiponectin, C1Q and collagen domain containing)
- ADM (adrenomedullin)
- AGT (angiotensinogen)
- AGTR1 (angiotensin II receptor type 1)
- AGTR2 (angiotensin II receptor type 2)
- AKT1 (AKT serine/threonine kinase 1)
- AQP2 (aquaporin 2)
- ARHGEF25 (Rho guanine nucleotide exchange factor 25)
- ARMC5 (armadillo repeat containing 5)
- ATF3 (activating transcription factor 3)
- ATP1A1 (ATPase Na+/K+ transporting subunit alpha 1)
- ATP2B3 (ATPase plasma membrane Ca2+ transporting 3)
- ATP6AP2 (ATPase H+ transporting accessory protein 2)
- AVPR2 (arginine vasopressin receptor 2)
- BDKRB2 (bradykinin receptor B2)
- BSND (barttin CLCNK type accessory subunit beta)
- CACNA1D (calcium voltage-gated channel subunit alpha1 D)
- CACNA1H (calcium voltage-gated channel subunit alpha1 H)
- CALCA (calcitonin related polypeptide alpha)
- CASR (calcium sensing receptor)
- CD40LG (CD40 ligand)
- CFTR (CF transmembrane conductance regulator)
- CGA (glycoprotein hormones, alpha polypeptide)
- CHGA (chromogranin A)
- CLCN2 (chloride voltage-gated channel 2)
- CLCN5 (Cl-/H+ antiporter 5)
- CLCNKA (chloride voltage-gated channel Ka)
- CLCNKB (chloride voltage-gated channel Kb)
- CMA1 (chymase 1)
- COL18A1 (collagen type XVIII alpha 1 chain)
- CTNNB1 (catenin beta 1)
- CYP11A1 (cytochrome P450 family 11 subfamily A member 1)
- CYP11B1 (cytochrome P450 family 11 subfamily B member 1)
- CYP11B2 (cytochrome P450 family 11 subfamily B member 2)
- DACH1 (dachshund family transcription factor 1)
- DUSP1 (dual specificity phosphatase 1)
- EDN1 (endothelin 1)
- EDNRB (endothelin receptor type B)
- FGF23 (fibroblast growth factor 23)
- GATA6 (GATA binding protein 6)
- GNA12 (G protein subunit alpha 12)
- GNAS (GNAS complex locus)
- GNRHR (gonadotropin releasing hormone receptor)
- HMOX1 (heme oxygenase 1)
- HSD11B1 (hydroxysteroid 11-beta dehydrogenase 1)
- HSD3B1 (hydroxy-delta-5-steroid dehydrogenase, 3 beta- and steroid delta-isomerase 1)
- HSD3B2 (hydroxy-delta-5-steroid dehydrogenase, 3 beta- and steroid delta-isomerase 2)
- INS (insulin)
- KCNH2 (potassium voltage-gated channel subfamily H member 2)
- KCNJ1 (potassium inwardly rectifying channel subfamily J member 1)
- KCNJ5 (potassium inwardly rectifying channel subfamily J member 5)
- KCNK3 (potassium two pore domain channel subfamily K member 3)
- KCNK5 (potassium two pore domain channel subfamily K member 5)
- KCNK9 (potassium two pore domain channel subfamily K member 9)
- LGALS3 (galectin 3)
- LHB (luteinizing hormone subunit beta)
- LHCGR (luteinizing hormone/choriogonadotropin receptor)
- MAGED2 (MAGE family member D2)
- MC2R (melanocortin 2 receptor)
- MEN1 (menin 1)
- MT3 (metallothionein 3)
- MTOR (mechanistic target of rapamycin kinase)
- NCOA1 (nuclear receptor coactivator 1)
- NEFM (neurofilament medium chain)
- NFKB1 (nuclear factor kappa B subunit 1)
- NR0B1 (nuclear receptor subfamily 0 group B member 1)
- NR3C2 (nuclear receptor subfamily 3 group C member 2)
- NR4A1 (nuclear receptor subfamily 4 group A member 1)
- NR5A1 (nuclear receptor subfamily 5 group A member 1)
- PCP4 (Purkinje cell protein 4)
- PIK3CA (phosphatidylinositol-4,5-bisphosphate 3-kinase catalytic subunit alpha)
- PMS2 (PMS1 homolog 2, mismatch repair system component)
- PRKACA (protein kinase cAMP-activated catalytic subunit alpha)
- PRKAR1A (protein kinase cAMP-dependent type I regulatory subunit alpha)
- PTX3 (pentraxin 3)
- RBAK (RB associated KRAB zinc finger)
- REN (renin)
- RGS2 (regulator of G protein signaling 2)
- RHOA (ras homolog family member A)
- RPTOR (regulatory associated protein of MTOR complex 1)
- SELP (selectin P)
- SERPINB3 (serpin family B member 3)
- SLC12A1 (solute carrier family 12 member 1)
- SLC12A3 (solute carrier family 12 member 3)
- SLC26A2 (solute carrier family 26 member 2)
- SLC26A3 (solute carrier family 26 member 3)
- SPP1 (secreted phosphoprotein 1)
- STAR (steroidogenic acute regulatory protein)
- TGFB1 (transforming growth factor beta 1)
- TIMP1 (TIMP metallopeptidase inhibitor 1)
- TNF (tumor necrosis factor)
- UTS2 (urotensin 2)
- UTS2R (urotensin 2 receptor)
- VPREB3 (V-set pre-B cell surrogate light chain 3)

Set: Conn's syndrome
